microRNA set: GO0034405 response to fluid shear stress
Species: Homo sapiens
Database: miEAA, miRWalk GO mature

microRNAs (22):
hsa-miR-103a-3p, hsa-miR-124-3p, hsa-miR-125b-5p, hsa-miR-130b-3p, hsa-miR-143-3p, hsa-miR-149-3p, hsa-miR-150-5p, hsa-miR-155-5p, hsa-miR-185-5p, hsa-mir-186, hsa-miR-186-5p, hsa-miR-193b-3p, hsa-miR-26b-5p, hsa-miR-302a-3p, hsa-miR-302b-3p, hsa-miR-302c-3p, hsa-miR-302d-3p, hsa-miR-335-5p, hsa-miR-375-3p, hsa-miR-451a, hsa-miR-590-3p, hsa-miR-93-5p
